microRNA set: Eps8
Species: Mus musculus
Database: miEAA, miRTarBase mature

microRNAs (1):
mmu-miR-26a-5p
